GO term: positive regulation of autophagy
Species: Xenopus laevis
Database: Gene Ontology annotations
Description: Any process that activates, maintains or increases the rate of autophagy. Autophagy is the process in which cells digest parts of their own cytoplasm.
Identifier: GO:0010508
Parent terms: is a positive regulation of catabolic process; is a regulation of autophagy
Regulates: positively regulates autophagy
Child terms with annotated genes: positive regulation of macroautophagy (5)
Aspect: biological process
Evidence codes: IEA electronic annotation; ISS sequence or structural similarity

Genes annotated directly (2):
- rnf152.L (ring finger protein 152 L homeolog): acts upstream of or within, IEA; ISS
- ambra1.S (autophagy/beclin-1 regulator 1 S homeolog): acts upstream of or within, IEA

Genes annotated directly: acts upstream of or within, ISS (6):
becn1.L foxo1.L foxo3.L rnf152.S sh3bp4.L sh3bp4.S

Further genes annotated to more specific terms (5):
- csnk2a1.S (casein kinase 2, alpha 1 polypeptide S homeolog)
- ikbke.L (inhibitor of nuclear factor kappa B kinase subunit epsilon L homeolog)
- tbk1.L (TANK binding kinase 1 L homeolog)
- wdr45.S (WD repeat domain 45 S homeolog)
- wipi1.S (WD repeat domain, phosphoinositide interacting 1 S homeolog)
